# ZBTB40 (zinc finger and BTB domain containing 40)

Organism: Homo sapiens
Source: TransmiR v3, ChIP-seq

Level 1: binding at a predicted promoter (198):
hsa-mir-6777 hsa-mir-93 hsa-mir-3171 hsa-mir-339 hsa-mir-3670-3 hsa-mir-6511a-2 hsa-mir-6081 hsa-mir-3670-4 hsa-mir-8076 hsa-mir-665 hsa-mir-4530 hsa-mir-3675 hsa-mir-4536-2 hsa-mir-3960 hsa-mir-612 hsa-mir-497 hsa-mir-3180-3 hsa-mir-6740 hsa-mir-10395 hsa-mir-6073 hsa-mir-429 hsa-mir-3670-2 hsa-mir-21 hsa-mir-4508 hsa-mir-125a
hsa-mir-3124 hsa-mir-3064 hsa-mir-5188 hsa-mir-6770-3 hsa-mir-8089 hsa-mir-200c hsa-mir-4521 hsa-mir-4999 hsa-mir-6773 hsa-mir-4732 hsa-mir-5194 hsa-mir-607 hsa-mir-1302-3 hsa-mir-129-2 hsa-mir-570 hsa-mir-3180-4 hsa-mir-6764 hsa-mir-30e hsa-mir-4761 hsa-mir-12136 hsa-mir-3913-1 hsa-mir-6861 hsa-mir-33b hsa-mir-760 hsa-mir-8075
hsa-mir-6737 hsa-mir-9898 hsa-mir-4793 hsa-mir-4755 hsa-mir-30c-1 hsa-mir-6724-2 hsa-mir-4753 hsa-mir-9903 hsa-mir-4511 hsa-mir-27b hsa-mir-4754 hsa-mir-4524b hsa-mir-3180-1 hsa-mir-3137 hsa-mir-6800 hsa-mir-651 hsa-mir-4477b hsa-mir-10397 hsa-mir-1227 hsa-mir-4520-2 hsa-mir-4746 hsa-mir-626 hsa-mir-6501 hsa-mir-9902-2 hsa-mir-548i-1
hsa-mir-6859-2 hsa-mir-6077 hsa-mir-1302-8 hsa-mir-6747 hsa-mir-6504 hsa-mir-6789 hsa-mir-652 hsa-mir-10396b hsa-mir-6883 hsa-mir-4773-2 hsa-mir-101-1 hsa-mir-3671 hsa-mir-200b hsa-mir-10398 hsa-mir-3143 hsa-mir-4736 hsa-mir-6753 hsa-mir-6719 hsa-mir-1302-2 hsa-mir-6515 hsa-mir-3928 hsa-mir-4681 hsa-mir-12119 hsa-mir-423 hsa-mir-6529
hsa-mir-4737 hsa-mir-4282 hsa-mir-3679 hsa-mir-5690 hsa-mir-554 hsa-mir-548i-2 hsa-mir-2861 hsa-mir-5692c-2 hsa-mir-8072 hsa-mir-195 hsa-mir-10394 hsa-let-7a-1 hsa-mir-10401 hsa-mir-12122 hsa-mir-24-1 hsa-mir-141 hsa-mir-6068 hsa-mir-10523 hsa-mir-7112 hsa-mir-4667 hsa-mir-6724-3 hsa-mir-6787 hsa-mir-200a hsa-mir-422a hsa-mir-425
hsa-mir-3978 hsa-mir-3146 hsa-mir-3129 hsa-mir-7-3 hsa-mir-6752 hsa-mir-7703 hsa-mir-615 hsa-mir-4678 hsa-mir-5787 hsa-let-7f-1 hsa-mir-7850 hsa-mir-4712 hsa-mir-4638 hsa-mir-6505 hsa-mir-4536-1 hsa-mir-6724-4 hsa-mir-670 hsa-mir-6810 hsa-mir-1843 hsa-mir-144 hsa-let-7d hsa-mir-6132 hsa-mir-1234 hsa-mir-548ap hsa-mir-7854
hsa-mir-128-1 hsa-mir-4738 hsa-mir-9-3 hsa-mir-3648-1 hsa-mir-5047 hsa-mir-1302-10 hsa-mir-99b hsa-mir-4728 hsa-mir-451a hsa-mir-6796 hsa-mir-3670-1 hsa-mir-219a-1 hsa-mir-337 hsa-mir-6724-1 hsa-mir-330 hsa-mir-3691 hsa-mir-6843 hsa-mir-4477a hsa-mir-23b hsa-mir-6770-2 hsa-mir-3180-2 hsa-mir-6832 hsa-mir-548f-3 hsa-mir-7161 hsa-mir-6739
hsa-mir-635 hsa-mir-3198-1 hsa-mir-3913-2 hsa-mir-12130 hsa-mir-564 hsa-mir-548h-4 hsa-mir-1180 hsa-let-7e hsa-mir-6842 hsa-mir-1233-2 hsa-mir-4660 hsa-mir-4496 hsa-mir-3909 hsa-mir-10399 hsa-mir-5004 hsa-mir-106b hsa-mir-3202-1 hsa-mir-1226 hsa-mir-25 hsa-mir-3197 hsa-mir-3609 hsa-mir-197 hsa-mir-191

Level 2: binding at a promoter supported by high-throughput data (237):
hsa-mir-4781, hsa-mir-3175, hsa-mir-484, hsa-mir-658, hsa-mir-4721, hsa-mir-4315-1, hsa-mir-4766, hsa-mir-4730, hsa-mir-6758, hsa-mir-2909, hsa-mir-6766, hsa-mir-4452, hsa-mir-320a, hsa-mir-3158-1, hsa-mir-6850, hsa-mir-186, hsa-mir-3652, hsa-mir-6874, hsa-mir-5585, hsa-mir-4434, hsa-mir-4748, hsa-mir-7976, hsa-mir-3651, hsa-mir-5089, hsa-mir-5090,
hsa-mir-6878, hsa-mir-3126, hsa-mir-3653, hsa-mir-4742, hsa-mir-4534, hsa-mir-3618, hsa-mir-6892, hsa-mir-6802, hsa-mir-6797, hsa-mir-634, hsa-mir-5706, hsa-mir-6873, hsa-mir-6806, hsa-mir-6866, hsa-mir-3140, hsa-mir-6801, hsa-mir-5587, hsa-mir-558, hsa-mir-6769a, hsa-mir-6790, hsa-mir-627, hsa-mir-4258, hsa-mir-4315-2, hsa-mir-6868, hsa-mir-340,
hsa-mir-6751, hsa-mir-5000, hsa-mir-454, hsa-mir-3138, hsa-mir-6852, hsa-mir-298, hsa-mir-6831, hsa-mir-628, hsa-mir-3607, hsa-mir-6837, hsa-mir-6743, hsa-mir-5094, hsa-mir-611, hsa-mir-553, hsa-mir-3940, hsa-mir-1254-1, hsa-mir-5697, hsa-mir-3121, hsa-mir-6785, hsa-mir-6781, hsa-mir-571, hsa-mir-3115, hsa-mir-4750, hsa-mir-6847, hsa-mir-548u,
hsa-mir-6844, hsa-mir-6833, hsa-mir-296, hsa-mir-6889, hsa-mir-4655, hsa-mir-590, hsa-mir-4485, hsa-mir-4453, hsa-mir-2278, hsa-mir-6856, hsa-mir-30d, hsa-mir-7974, hsa-mir-6825, hsa-mir-4448, hsa-mir-580, hsa-mir-103a-2, hsa-mir-6890, hsa-mir-4641, hsa-mir-632, hsa-mir-3153, hsa-mir-6851, hsa-mir-4438, hsa-mir-7851, hsa-mir-6820, hsa-mir-4745,
hsa-mir-1306, hsa-mir-548o-2, hsa-mir-5009, hsa-mir-6742, hsa-mir-597, hsa-mir-6783, hsa-mir-4482, hsa-mir-659, hsa-mir-3181, hsa-mir-4779, hsa-mir-4714, hsa-mir-5006, hsa-mir-1307, hsa-mir-1539, hsa-mir-6779, hsa-mir-6727, hsa-mir-6826, hsa-mir-6768, hsa-mir-3136, hsa-mir-922, hsa-mir-641, hsa-mir-4706, hsa-mir-6865, hsa-mir-6786, hsa-mir-562,
hsa-mir-4642, hsa-mir-6799, hsa-mir-4326, hsa-mir-1302-11, hsa-mir-6793, hsa-mir-4727, hsa-mir-6516, hsa-mir-3162, hsa-mir-3655, hsa-mir-4295, hsa-mir-6862-2, hsa-mir-1914, hsa-mir-6855, hsa-mir-6854, hsa-mir-6070, hsa-mir-647, hsa-mir-3177, hsa-mir-4723, hsa-mir-6849, hsa-mir-6853, hsa-mir-638, hsa-mir-593, hsa-mir-361, hsa-mir-6869, hsa-mir-6812,
hsa-mir-4691, hsa-mir-4657, hsa-mir-6741, hsa-mir-32, hsa-mir-6133, hsa-mir-6846, hsa-mir-6864, hsa-mir-664a, hsa-mir-30b, hsa-mir-6884, hsa-mir-4707, hsa-mir-6733, hsa-mir-4762, hsa-mir-4467, hsa-mir-671, hsa-mir-4690, hsa-mir-4658, hsa-mir-6735, hsa-mir-6803, hsa-mir-4515, hsa-mir-320b-2, hsa-mir-4677, hsa-mir-623, hsa-mir-548ar, hsa-mir-6728,
hsa-mir-6859-1, hsa-mir-4663, hsa-mir-6748, hsa-mir-3654, hsa-mir-939, hsa-mir-6804, hsa-mir-2277, hsa-mir-4520-1, hsa-mir-8077, hsa-mir-3656, hsa-mir-6877, hsa-mir-598, hsa-mir-4498, hsa-mir-6816, hsa-mir-3677, hsa-mir-877, hsa-mir-6721, hsa-mir-103a-1, hsa-mir-548e, hsa-mir-6798, hsa-mir-6862-1, hsa-mir-7113, hsa-mir-4782, hsa-mir-4644, hsa-mir-6805,
hsa-mir-6759, hsa-mir-5091, hsa-mir-3176, hsa-mir-4517, hsa-mir-544b, hsa-mir-5001, hsa-mir-589, hsa-mir-4263, hsa-mir-762, hsa-mir-1181, hsa-mir-769, hsa-mir-6885, hsa-mir-1288, hsa-mir-1248, hsa-mir-4669, hsa-mir-761, hsa-mir-3165, hsa-mir-301a, hsa-mir-6840, hsa-mir-6859-3, hsa-mir-636, hsa-mir-1236, hsa-mir-637, hsa-mir-151a, hsa-mir-6791,
hsa-mir-937, hsa-mir-1302-5, hsa-mir-6506, hsa-mir-940, hsa-mir-943, hsa-mir-92b, hsa-mir-3157, hsa-mir-6834, hsa-mir-548aw, hsa-mir-1285-1, hsa-mir-4664, hsa-mir-4512
